GO term: meiotic DNA recombinase assembly
Species: Gallus gallus
Database: Gene Ontology annotations
Description: During meiosis, the aggregation, arrangement and bonding together of strand exchange proteins (recombinases) to form higher order oligomers on single-stranded DNA.
Identifier: GO:0000707
Parent terms: is a DNA recombinase assembly; is a meiosis I cell cycle process
Aspect: biological process
Evidence codes: IBA biological aspect of ancestor

Genes annotated directly (1):
- RAD51C (RAD51 paralog C): involved in, IBA
